Organism: Homo sapiens
Source: miEAA, miRPathDB Reactome mature

microRNAs (12):
- hsa-miR-1268a
- hsa-miR-143-3p
- hsa-miR-212-3p
- hsa-miR-30a-3p
- hsa-miR-30d-3p
- hsa-miR-30e-3p
- hsa-miR-4639-5p
- hsa-miR-4665-3p
- hsa-miR-4670-5p
- hsa-miR-585-3p
- hsa-miR-6074
- hsa-miR-9-3p

microRNA set: Transmission across Chemical Synapses
